Gene list: telomeric
Organism: Homo sapiens
Source: Harmonizome dataset GeneRIF Biological Term Annotations
Set type: biological term
Association: gene-biological term associations from literature-supported statements describing functions of genes
Measurement: association by literature curation

Genes (67):
- CNOT12 (CCR4-NOT transcription complex subunit 12)
- PIF1 (PIF1 5'-to-3' DNA helicase)
- TERT (telomerase reverse transcriptase)
- FEN1 (flap structure-specific endonuclease 1)
- GIPC3 (GIPC PDZ domain containing family member 3)
- RECQL4 (RecQ like helicase 4)
- WRN (WRN RecQ like helicase)
- ACP1 (acid phosphatase 1)
- ZNF146 (zinc finger protein 146)
- OSBPL5 (oxysterol binding protein like 5)
- MEN1 (menin 1)
- NAP1L4 (nucleosome assembly protein 1 like 4)
- HNRNPA2B1 (heterogeneous nuclear ribonucleoprotein A2/B1)
- SMN1 (survival of motor neuron 1, telomeric)
- HIC1 (HIC ZBTB transcriptional repressor 1)
- APBA2 (amyloid beta precursor protein binding family A member 2)
- HLA-C (major histocompatibility complex, class I, C)
- APEX1 (apurinic/apyrimidinic endodeoxyribonuclease 1)
- TEN1 (TEN1 subunit of CST complex)
- HMBOX1 (homeobox containing 1)
- UBD (ubiquitin like modifier D)
- HLA-A (major histocompatibility complex, class I, A)
- TOP1 (DNA topoisomerase I)
- RPA1 (replication protein A1)
- XRCC5 (X-ray repair cross complementing 5)
- HNRNPA1 (heterogeneous nuclear ribonucleoprotein A1)
- SHFM2 (split hand/foot malformation (ectrodactyly) type 2)
- TP53 (tumor protein p53)
- CSNK2A2 (casein kinase 2 alpha 2)
- EXO1 (exonuclease 1)
- TERF1 (telomeric repeat binding factor 1)
- PCBP2 (poly(rC) binding protein 2)
- TINF2 (TERF1 interacting nuclear factor 2)
- GAPDH (glyceraldehyde-3-phosphate dehydrogenase)
- PARP1 (poly(ADP-ribose) polymerase 1)
- SETX (senataxin)
- TERC (telomerase RNA component)
- PLK1 (polo like kinase 1)
- XRCC6 (X-ray repair cross complementing 6)
- KIR3DL1 (killer cell immunoglobulin like receptor, three Ig domains and long cytoplasmic tail 1)
- CBX5 (chromobox 5)
- MAOA (monoamine oxidase A)
- ZFYVE19 (zinc finger FYVE-type containing 19)
- MYC (MYC proto-oncogene, bHLH transcription factor)
- TNKS (tankyrase)
- TERF2IP (TERF2 interacting protein)
- KMT2A (lysine methyltransferase 2A)
- RAD50 (RAD50 double strand break repair protein)
- DEK (DEK proto-oncogene)
- BLM (BLM RecQ like helicase)
- ZNF217 (zinc finger protein 217)
- DCN (decorin)
- TSN (translin)
- ACD (ACD shelterin complex subunit and telomerase recruitment factor)
- PINX1 (PIN2 (TERF1) interacting telomerase inhibitor 1)
- FUS (FUS DNA/RNA binding protein)
- TERF2 (telomeric repeat binding factor 2)
- BRCA2 (BRCA2 DNA repair associated)
- ATRX (ATRX chromatin remodeler)
- CTC1 (CST telomere replication complex component 1)
- PML (PML nuclear body scaffold)
- SIRT6 (sirtuin 6)
- ZNF827 (zinc finger protein 827)
- SMG6 (SMG6 nonsense mediated mRNA decay factor)
- NSD1 (nuclear receptor binding SET domain protein 1)
- POT1 (protection of telomeres 1)
- NKX2-5 (NK2 homeobox 5)
